Organism: Mus musculus
Source: CellMarker 2.0
Tissue: Blood vessel
Condition: normal

Marker genes (2):
- Fn1 (fibronectin 1): experiment (PMID 32589721)
- Mmp12 (matrix metallopeptidase 12): experiment (PMID 32589721)

Cell type: Fn1+ M2 macrophage, Blood vessel
Papers: Single-cell RNA sequencing reveals cell type- and artery type-specific vascular remodelling in male spontaneously hypertensive rats. Cardiovascular research 2020 (PMID 32589721)
